Organism: Mus musculus
Source: MouseCyc, ConsensusPathDB

Genes (7):
- Bst1 (bone marrow stromal cell antigen 1)
- Cd38 (CD38 antigen)
- Nadsyn1 (NAD synthetase 1)
- Naprt (nicotinate phosphoribosyltransferase)
- Nmnat1 (nicotinamide nucleotide adenylyltransferase 1)
- Nmnat2 (nicotinamide nucleotide adenylyltransferase 2)
- Nudt12 (nudix hydrolase 12)

Pathway: pyridine nucleotide cycling
